# N-terminal protein amino acid acetylation

Organism: Homo sapiens
Source: Harmonizome dataset GO Biological Process Annotations 2023
Set type: biological process
Association: gene-biological process associations from curated gene annotations
Measurement: association by literature curation

The acetylation of the N-terminal amino acid of proteins. (Gene Ontology, GO_0006474)

Genes (16):
- NAA11 (N-alpha-acetyltransferase 11, NatA catalytic subunit)
- CREBBP (CREB binding lysine acetyltransferase)
- NAA80 (N-alpha-acetyltransferase 80, NatH catalytic subunit)
- NAA20 (N-alpha-acetyltransferase 20, NatB catalytic subunit)
- KAT2B (lysine acetyltransferase 2B)
- NAA30 (N-alpha-acetyltransferase 30, NatC catalytic subunit)
- NAA50 (N-alpha-acetyltransferase 50, NatE catalytic subunit)
- NAA60 (N-alpha-acetyltransferase 60, NatF catalytic subunit)
- LSM8 (LSM8 homolog, U6 small nuclear RNA associated)
- EP300 (EP300 lysine acetyltransferase)
- AANAT (aralkylamine N-acetyltransferase)
- NAA10 (N-alpha-acetyltransferase 10, NatA catalytic subunit)
- NAA16 (N-alpha-acetyltransferase 16, NatA auxiliary subunit)
- NAA25 (N-alpha-acetyltransferase 25, NatB auxiliary subunit)
- NAA35 (N-alpha-acetyltransferase 35, NatC auxiliary subunit)
- NAA15 (N-alpha-acetyltransferase 15, NatA auxiliary subunit)

Link: http://amigo.geneontology.org/amigo/term/GO_0006474
